chemokine-mediated signaling pathway
Homo sapiens, Gene Ontology annotations

The series of molecular signals initiated by a chemokine binding to its receptor on the surface of a target cell, and ending with the regulation of a downstream cellular process, e.g. transcription.

Identifier: GO:0070098
Synonyms: chemokine-mediated signalling pathway
Parent terms: is a G protein-coupled receptor signaling pathway; is a cytokine-mediated signaling pathway; part of cellular response to chemokine
Child terms with annotated genes: chemokine (C-C motif) ligand 5 signaling pathway (1); chemokine (C-C motif) ligand 19 signaling pathway (2); chemokine (C-C motif) ligand 21 signaling pathway (4); C-C chemokine receptor CCR7 signaling pathway (3); chemokine (C-X-C motif) ligand 12 signaling pathway (7); chemokine (C-C motif) ligand 2 signaling pathway (1); C-X-C chemokine receptor CXCR4 signaling pathway (6); thrombopoietin-mediated signaling pathway (7)
Aspect: biological process
Evidence codes: IBA biological aspect of ancestor; IDA direct assay; IEA electronic annotation; IGI genetic interaction; IMP mutant phenotype; ISS sequence or structural similarity; TAS traceable author statement

Genes annotated directly (27):
- ACKR3 (atypical chemokine receptor 3): involved in, IMP PMID:20388803
- ARRB2 (arrestin beta 2): involved in, IDA PMID:41167449
- CCL11 (C-C motif chemokine ligand 11): involved in, IDA (has input CCL11; has input CCR3) PMID:19525930; IBA
- CCL2 (C-C motif chemokine ligand 2): involved in, IDA PMID:9792674; IBA
- CCL24 (C-C motif chemokine ligand 24): involved in, IDA (has input CCL24; has input CCR3) PMID:19525930; IBA
- CCL26 (C-C motif chemokine ligand 26): involved in, IDA PMID:10373330; IDA (has input CCL26; has input CCR3) PMID:19525930; IBA
- CCL5 (C-C motif chemokine ligand 5): involved in, IDA PMID:17001303; TAS PMID:18337562; IDA PMID:23276697; IBA
- CCR1 (C-C motif chemokine receptor 1): involved in, IDA PMID:21403648; IDA PMID:23276697
- CCR2 (C-C motif chemokine receptor 2): involved in, IDA PMID:9182688; ISS
- CCR3 (C-C motif chemokine receptor 3): involved in, IDA PMID:10587439; IDA (has input CCL24; has input CCR3) PMID:19525930
- CX3CL1 (C-X3-C motif chemokine ligand 1): involved in, IDA (occurs in microglial cell; part of cell chemotaxis) PMID:10415068; IGI with UniProtKB:P35411 PMID:10869418; IBA
- CXCL10 (C-X-C motif chemokine ligand 10): involved in, IMP PMID:18645041; IBA
- CXCL11 (C-X-C motif chemokine ligand 11): involved in, IMP PMID:18645041
- CXCL12 (C-X-C motif chemokine ligand 12): involved in, IDA PMID:20388803; IBA
- CXCL13 (C-X-C motif chemokine ligand 13): involved in, ISS PMID:15972452
- CXCL17 (C-X-C motif chemokine ligand 17): involved in, IDA PMID:39293486; IDA PMID:41167449
- FOXC1 (forkhead box C1): involved in, ISS; IEA
- GNAI1 (G protein subunit alpha i1): involved in, IDA PMID:35570218
- GPR25 (G protein-coupled receptor 25): involved in, IDA PMID:39293486; IDA PMID:40279398
- GPR35 (G protein-coupled receptor 35): acts upstream of or within, IDA PMID:25411203 | involved in, IDA PMID:25411203; IMP PMID:25411203; IEA
- GPR75 (G protein-coupled receptor 75): involved in, ISS; IEA
- MAPK1 (mitogen-activated protein kinase 1): involved in, ISS (part of positive regulation of neuroinflammatory response)
- MAS1 (MAS1 proto-oncogene, G protein-coupled receptor): involved in, IDA PMID:41167449
- MRGPRX1 (MAS related GPR family member X1): involved in, IDA PMID:41167449
- MRGPRX2 (MAS related GPR family member X2): involved in, IDA PMID:41167449
- PTK2B (protein tyrosine kinase 2 beta): involved in, ISS; IEA
- TTC1 (tetratricopeptide repeat domain 1): involved in, ISS (part of positive regulation of neuroinflammatory response)

Genes annotated directly: involved in, IEA (20):
- ACKR1 (atypical chemokine receptor 1 (Duffy blood group))
- ACKR2 (atypical chemokine receptor 2)
- ACKR4 (atypical chemokine receptor 4)
- CCR10 (C-C motif chemokine receptor 10)
- CCR4 (C-C motif chemokine receptor 4)
- CCR5 (C-C motif chemokine receptor 5)
- CCR6 (C-C motif chemokine receptor 6)
- CCR8 (C-C motif chemokine receptor 8)
- CCR9 (C-C motif chemokine receptor 9)
- CCRL2 (C-C motif chemokine receptor like 2)
- CMKLR1 (chemerin chemokine-like receptor 1)
- CX3CR1 (C-X3-C motif chemokine receptor 1)
- CXCL6 (C-X-C motif chemokine ligand 6)
- CXCR1 (C-X-C motif chemokine receptor 1)
- CXCR2 (C-X-C motif chemokine receptor 2)
- CXCR3 (C-X-C motif chemokine receptor 3)
- CXCR5 (C-X-C motif chemokine receptor 5)
- CXCR6 (C-X-C motif chemokine receptor 6)
- GPR17 (G protein-coupled receptor 17)
- XCR1 (X-C motif chemokine receptor 1)

Genes annotated directly: involved in, IBA (21):
CCL14, CCL8, CCL15, CCL25, CCL4, XCL2, CCL3L1, XCL1, CXCL9, TFF2, CCL22, CCL7, CCL19, CCL1, CCL13, CCL23, CCL4L1, CCL21, CCL18, CCL3, CCL16

Complexes and other annotated entities (3):
- CXCL8-CXCR1 receptor-ligand complex: involved in, IEA
- Chemerin-CMKLR1 receptor-ligand complex: involved in, IEA
- CXCL8-CXCR2 receptor-ligand complex: involved in, IEA

Further genes annotated to more specific terms (16):
- CCR7 (C-C motif chemokine receptor 7)
- CIB1 (calcium and integrin binding 1)
- CXCR4 (C-X-C motif chemokine receptor 4)
- ENTREP1 (endosomal transmembrane epsin interactor 1)
- JAK2 (Janus kinase 2)
- LYN (LYN proto-oncogene, Src family tyrosine kinase)
- MPL (MPL proto-oncogene, thrombopoietin receptor)
- OXSR1 (oxidative stress responsive kinase 1)
- RBM15 (RNA binding motif protein 15)
- SH2B3 (SH2B adaptor protein 3)
- STAT5A (signal transducer and activator of transcription 5A)
- STK39 (serine/threonine kinase 39)
- THPO (thrombopoietin)
- TREM2 (triggering receptor expressed on myeloid cells 2)
- WBP1L (WW domain binding protein 1 like)
- WNK1 (WNK lysine deficient protein kinase 1)
